Set: actomyosin (GO:0042641)
Species: Caenorhabditis elegans
Database: WormEnrichr library Coexpression Predicted GO Cellular Component 2018
Set type: genes predicted for the term from their co-expression with genes already linked to it

Genes (165):
aakb-1, acr-8, act-4, agxt-1, alg-1, alp-1, apa-2, apl-1, asb-2, asd-2, atf-2, B0198.3, bam-2, best-3, bgal-1, blmp-1, C56G2.4, cdh-3, cdk-14, ceh-20, ceh-22, ceh-34, ceh-48, chw-1, cpn-3,
cpt-4, D2092.4, daf-19, daf-6, deb-1, dex-1, dhs-29, dlg-1, dnj-24, dpy-7, dre-1, dsh-1, dyc-1, dyf-7, eff-1, egl-13, egl-15, egl-30, egl-44, egl-46, elp-1, elt-3, elt-6, exc-5, exc-7,
F11E6.8, F35H10.10, F44A2.5, F47G4.4, F53F10.1, F54D1.6, fos-1, frm-2, ftt-2, gar-3, gas-1, gid-2, got-1.2, grdn-1, grh-1, gsnl-1, hbl-1, his-71, hlb-1, immt-1, jac-1, jmjd-3.1, K02G10.5, kgb-1, kin-2,
kin-20, kin-29, klc-2, klp-3, ldb-1, lev-8, lin-1, mab-31, madf-5, mca-2, mlc-3, mrp-1, myo-3, ndx-1, nhr-3, nhx-5, nsy-4, pan-1, pat-4, pat-6, pat-9, peb-1, plpr-1, plx-2, pmk-3,
pros-1, pry-1, ptc-3, ptp-1, ptp-4A2, ptr-25, rfip-1, rhgf-2, rig-3, rpl-11.2, sdha-1, sdpn-1, sem-4, sfrp-1, smp-1, somi-1, sox-3, sqt-3, sup-12, sup-37, syd-2, syd-9, syg-1, syg-2, T03G6.3,
T15B12.1, tag-343, tmd-2, trx-1, tsp-11, tsp-14, tsp-15, tsp-17, tsp-20, ttx-1, twf-2, twk-11, twk-18, twk-31, unc-1, unc-115, unc-120, unc-15, unc-29, unc-5, unc-6, unc-82, unc-95, unc-96, unc-97,
unc-98, vab-19, vab-3, vha-12, vha-14, vha-19, vha-3, vha-5, W02F12.2, W03G11.3, wrk-1, Y105E8B.9, zag-1, ZC190.4, zfh-2
